Organism: Homo sapiens
Source: Harmonizome dataset NURSA Protein-Protein Interactions
Set type: interacting protein
Association: protein-protein associations by co-occurrence of proteins in complexes recovered using IP-MS
Measurement: protein complex by immuno-precipitation followed by mass spectrometry

Genes (2):
FANCA, FANCE

Gene list: FANCG
Fanconi anemia, complementation group G. The Fanconi anemia complementation group (FANC) currently includes FANCA, FANCB, FANCC, FANCD1 (also called BRCA2), FANCD2, FANCE, FANCF, FANCG, FANCI, FANCJ (also called BRIP1), FANCL, FANCM and FANCN (also called PALB2). The previously defined group FANCH is the same as FANCA. Fanconi anemia is a genetically heterogeneous recessive disorder characterized by cytogenetic instability, hypersensitivity to DNA crosslinking agents, increased chromosomal breakage, and defective DNA repair. The members of the Fanconi anemia complementation group do not share sequence similarity; they are related by their assembly into a common nuclear protein complex. This gene encodes the protein for complementation group G. [provided by RefSeq, Jul 2008] (NCBI Entrez Gene Database, 2189)
Link: http://www.ncbi.nlm.nih.gov/gene/2189
